heart cancer
Homo sapiens, Harmonizome dataset DISEASES Text-mining Gene-Disease Association Evidence Scores

A cardiovascular cancer located_in the heart. (Human Disease Ontology, DOID_117)

Set type: disease
Association: gene-disease associations from automated text-mining of biomedical literature
Measurement: association by text-mining

Genes (53):
- PTH1R (parathyroid hormone 1 receptor)
- CALB2 (calbindin 2)
- SDHB (succinate dehydrogenase complex iron sulfur subunit B)
- HBA1 (hemoglobin subunit alpha 1)
- HBA2 (hemoglobin subunit alpha 2)
- ADORA2B (adenosine A2b receptor)
- ERF (ETS2 repressor factor)
- SDHC (succinate dehydrogenase complex subunit C)
- CD34 (CD34 molecule)
- F8 (coagulation factor VIII)
- HES2 (hes family bHLH transcription factor 2)
- TLE1 (TLE family member 1, transcriptional corepressor)
- SIX2 (SIX homeobox 2)
- PTGER4 (prostaglandin E receptor 4)
- JAZF1 (JAZF zinc finger 1)
- GRB2 (growth factor receptor bound protein 2)
- CHGA (chromogranin A)
- SETD1A (SET domain containing 1A, histone lysine methyltransferase)
- SMUG1 (single-strand-selective monofunctional uracil-DNA glycosylase 1)
- PLCG1 (phospholipase C gamma 1)
- PHF1 (PHD finger protein 1)
- TSC2 (TSC complex subunit 2)
- ANO1 (anoctamin 1)
- APOA1 (apolipoprotein A1)
- CALCA (calcitonin related polypeptide alpha)
- AMBP (alpha-1-microglobulin/bikunin precursor)
- TNNI3 (troponin I3, cardiac type)
- PRKAR1A (protein kinase cAMP-dependent type I regulatory subunit alpha)
- H2AC20 (H2A clustered histone 20)
- H2AC19 (H2A clustered histone 19)
- H2AC18 (H2A clustered histone 18)
- CD99 (CD99 molecule (Xg blood group))
- MDM2 (MDM2 proto-oncogene)
- F10 (coagulation factor X)
- LPA (lipoprotein(a))
- CS (citrate synthase)
- SDHD (succinate dehydrogenase complex subunit D)
- GJA1 (gap junction protein alpha 1)
- GAL (galanin and GMAP prepropeptide)
- TNNT2 (troponin T2, cardiac type)
- MYOG (myogenin)
- TNF (tumor necrosis factor)
- LYZ (lysozyme)
- TNFRSF1B (TNF receptor superfamily member 1B)
- KRT19 (keratin 19)
- ENO2 (enolase 2)
- BCL6 (BCL6 transcription repressor)
- THBD (thrombomodulin)
- KRT7 (keratin 7)
- MB (myoglobin)
- PDGFRA (platelet derived growth factor receptor alpha)
- FBXL20 (F-box and leucine rich repeat protein 20)
- MPO (myeloperoxidase)
